Organism: Saccharomyces cerevisiae S288C
Source: Gene Ontology annotations
Aspect: molecular function
Further genes annotated only to more specific terms: 306
Evidence codes: EXP inferred from experiment; IBA biological aspect of ancestor; IDA direct assay; IEA electronic annotation; IMP mutant phenotype; IPI physical interaction; ISS sequence or structural similarity; NAS non-traceable author statement; TAS traceable author statement

Genes annotated directly (61):
- MHR1 (mitochondrial 54S ribosomal protein mL67 MHR1): enables, IDA PMID:12198175
- RTS1 (protein phosphatase 2A regulatory subunit RTS1): enables, IDA PMID:31781172
- TAF14 (TATA-binding protein-associated factor TAF14): enables, IDA (part of transcription initiation at RNA polymerase II promoter) PMID:35970389
- ERB1 (ribosome biogenesis protein ERB1): enables, EXP PMID:25880847
- BRF1 (transcription factor TFIIIB subunit BRF1): enables, IDA PMID:9271407
- RGT1 (Rgt1p): enables, IDA PMID:12861007
- HTB1 (histone H2B): enables, IDA PMID:8017102; IEA; IBA
- NSI1 (Nsi1p): enables, IDA PMID:25092870; IEA
- CHD1 (chromatin-remodeling ATPase CHD1): enables, IDA PMID:21623345; IBA
- TAF4 (Taf4p): enables, IDA PMID:15601843; IBA
- RAD51 (recombinase RAD51): enables, IDA (occurs in mitochondrial chromosome) PMID:26540255; IEA
- HIR1 (Hir1p): contributes to, IDA PMID:16264190
- YHM2 (Yhm2p): enables, IDA PMID:9742088
- PHO4 (phosphate-sensing transcription factor PHO4): enables, EXP PMID:11206057; EXP PMID:9303313
- ARR1 (Arr1p): enables, IDA PMID:24358276
- RSC9 (Rsc9p): enables, IDA PMID:11931764; IEA; IBA
- TEA1 (Tea1p): enables, IDA PMID:8524314; IEA
- HHT2 (histone H3): enables, TAS PMID:2275823; IEA
- CBF2 (Cbf2p): enables, IDA PMID:22215672; IEA
- HIR2 (Hir2p): contributes to, IDA PMID:16264190
- SNT1 (Snt1p): enables, NAS PMID:11711434
- ISW1 (chromatin-remodeling ATPase ISW1): contributes to, IDA PMID:12482963 | enables, IEA
- YKU80 (ATP-dependent DNA helicase YKU80): enables, IDA PMID:16166630; IEA
- IRC20 (E3 ubiquitin-protein ligase IRC20): enables, IDA PMID:33202365
- HPC2 (Hpc2p): contributes to, IDA PMID:16264190
- IOC4 (Ioc4p): contributes to, IDA PMID:12482963
- ABF2 (DNA-binding protein ABF2): enables, IDA PMID:27449618; IDA PMID:9581629; IEA
- RPB2 (DNA-directed RNA polymerase II core subunit RPB2): enables, IDA PMID:26945063; IEA
- HDA3 (Hda3p): enables, IDA PMID:19573535; IBA
- HSF1 (stress-responsive transcription factor HSF1): enables, IMP PMID:8745404
- MEC3 (Mec3p): enables, IDA PMID:10915872
- FUN30 (DNA-dependent ATPase FUN30): enables, IDA PMID:20075079; IBA
- HIR3 (Hir3p): contributes to, IDA PMID:16264190
- HHO1 (histone H1): enables, IDA PMID:11574687; IEA
- XRS2 (Xrs2p): enables, IDA PMID:14522986
- HTA2 (histone H2A): enables, TAS PMID:2275823; IEA
- SWI3 (Swi3p): enables, IDA PMID:16461455; IMP PMID:16461455; IEA
- YIL082W: enables, IDA PMID:21917850; IMP PMID:21917850
- HHT1 (histone H3): enables, TAS PMID:2275823; IEA
- MOT1 (DNA-binding ATPase): enables, IDA PMID:22298788; IEA
- IOC2 (Ioc2p): contributes to, IDA PMID:12482963
- CIM1 (mitochondrial HMG-box protein CIM1): enables, ISS PMID:37850632
- STB4 (Stb4p): enables, IEA; ISS PMID:9393435
- CRP1 (Crp1p): enables, IDA PMID:12419258
- HTB2 (histone H2B): enables, TAS PMID:2275823; IEA; IBA
- YGR109W-A (gag protein): enables, IDA PMID:21917850; IMP PMID:21917850
- NUP157 (Nup157p): enables, IDA PMID:24062435
- SPT2 (Spt2p): enables, IDA PMID:2072912
- CMR3 (Cmr3p): enables, IDA PMID:23012409
- SPT5 (transcription elongation factor SPT5): enables, IDA PMID:26945063
- HHF1 (histone H4): enables, TAS PMID:2275823; TAS (part of chromatin organization; occurs in nucleosome) PMID:2275823; IEA
- IOC3 (Ioc3p): contributes to, IDA PMID:12482963
- HTA1 (histone H2A): enables, TAS PMID:2275823; IEA
- HDA2 (Hda2p): enables, IDA PMID:19573535
- ROF1 (Rof1p): enables, IDA PMID:24994900
- RSC8 (Rsc8p): enables, IDA PMID:16461455; IEA
- STM1 (Stm1p): enables, IDA PMID:15654430
- CMR1 (Cmr1p): enables, IDA PMID:22367945; IBA
- RPO21 (DNA-directed RNA polymerase II core subunit RPO21): enables, IDA PMID:26945063; IEA
- RPA49 (DNA-directed RNA polymerase I subunit RPA49): enables, IDA PMID:27867008; IEA
- HHF2 (histone H4): enables, TAS PMID:2275823; TAS (part of chromatin organization; occurs in nucleosome) PMID:2275823; IEA

Genes annotated directly: enables, IEA (161):
RAP1 SWI1 RFC4 PHO2 APN1 TFC3 ASG1 RAD34 RAD18 IRC3 GAL4 YHP1 PDR8 HMRA2 EST2 YKL222C SDD4 XBP1 MBF1 IXR1 MCM3 HRQ1 HO MIP1 HAP1
MAL63 VID22 TOS8 MAL13 ZNF1 TBS1 RPB11 YOX1 TFG1 HAP5 SSL2 RAD4 DIN7 RSF2 RFA2 RPC40 RET1 SPT15 SUB1 MSH2 ECM5 REB1 RFC5 RPC53 POL12
POL5 POL31 MAL33 RPC19 DMC1 MCM7 MCM4 POL1 MCM2 HTZ1 PSO2 INO80 RPO31 ABF1 YJL206C RFC3 YPR196W TOG1 SDD2 HAP2 HAL9 TOP1 RFA1 POL30 HMRA1
ARG80 MBP1 RAD57 TOP2 SRS2 YKU70 ORC4 CHA4 RAD2 RPC10 RAD55 RFC2 PDR3 HMI1 POL2 MUS81 RPB3 EXO1 PUL4 RFA3 SMP1 NTG2 MMS4 REV3 CDC9
RPB5 RAD1 RAD3 ORC6 SWI4 APN2 MCM6 PHD1 DPB2 YLR278C CUP9 PDR1 NTG1 RPC82 MATALPHA2 SEF1 HMO1 NRG2 RAD27 HCS1 RFX1 RPO26 CHL1 RPO41 RPC25
NHP10 RPB10 NRG1 VMA1 PPR1 ORC3 TOP3 ENV11 RPA190 MAC1 DAL81 SPT6 STB5 PUT3 MGS1 HAA1 MPH1 CUP2 MCM5 RDR1 MCM1 CSE4 RTF1 FLP1 HMLALPHA2
POL3 CDC13 SMC6 POL4 NDT80 RLM1 POB3 RAD50 RPA135 CAT8 SOK2

Genes annotated directly: enables, IEA; IBA (6):
DNL4, ISW2, RFC1, SNF2, SPO11, YCR087C-A

Genes annotated directly: enables, IBA (11):
- CTF18 (Ctf18p)
- TOF1 (Tof1p)
- MGM101 (Mgm101p)
- ELG1 (Elg1p)
- PHR1 (deoxyribodipyrimidine photo-lyase PHR1)
- PDC2 (Pdc2p)
- STH1 (RSC chromatin remodeling complex ATPase subunit STH1)
- LRP1 (Lrp1p)
- SMC1 (cohesin subunit SMC1)
- IRC5 (putative ATPase)
- TAF12 (Taf12p)

Complexes and other annotated entities (9):
- DNA replication factor C complex, CTF18 variant: enables, NAS PMID:11389843
- DNA replication factor C complex, RFC1 variant: enables, IPI PMID:10799539
- ISW1a chromatin remodeling complex: enables, IDA PMID:12482963
- ISW1b chromatin remodeling complex: enables, IDA PMID:12482963
- PCNA homotrimer: enables, IPI PMID:20113510
- SMC5-SMC6 SUMO ligase complex: enables, IDA (part of chromosome separation) PMID:34191293
- SPT4-SPT5 transcription elongation factor complex: enables, IPI PMID:26945063
- THO complex: enables, IDA PMID:22314234
- TREX complex: enables, NAS PMID:11979277

GO term: DNA binding
Any molecular function by which a gene product interacts selectively and non-covalently with DNA (deoxyribonucleic acid).
Identifier: GO:0003677
Parent terms: is a nucleic acid binding
Child terms with annotated genes: DNA secondary structure binding (29); DNA template activity (1); damaged DNA binding (23); double-stranded DNA binding (288); single-stranded DNA binding (71); DNA binding, bending (25); chromatin DNA binding (18); sequence-specific DNA binding (310); DNA end binding (3); triplex DNA binding (2); G-quadruplex DNA binding (17); flap-structured DNA binding (6)
